Organism: Mus musculus
Source: miEAA, miRTarBase mature

microRNAs (1):
- mmu-miR-155-5p

microRNA set: Fgf7
